# anchor cell

Organism: Caenorhabditis elegans
Source: WormBase anatomy annotations

anchor cell, induces vulva, part of hermaphrodite gonad.

Genes expressed here (71):
- sex-1 (Steroid hormone receptor family member cnr14): WBPaper00055608 | enriched, WBPaper00065258
- zmp-3 (Matrix metalloproteinase-C): WBPaper00056095
- mig-10 (Abnormal cell migration protein 10): WBPaper00044874; WBPaper00045639
- unc-40 (Netrin receptor unc-40): WBPaper00059670
- lin-3 (EGF-like domain-containing protein;Protein lin-3): WBPaper00001573; WBPaper00003429; WBPaper00006370; 4 more | enriched, WBPaper00065258
- lin-26 (Transcription factor lin-26): WBPaper00003169 | enriched, WBPaper00065258
- rap-1 (Ras-related protein Rap-1): WBPaper00055340 | enriched, WBPaper00065258
- dmd-3 (Doublesex- and mab-3-related transcription factor dmd-3): WBPaper00031953 | enriched, WBPaper00065258
- riok-1 (Serine/threonine-protein kinase RIO1): WBPaper00045385
- mir-237 (ncRNA): WBPaper00026854
- cyd-1 (G1/S-specific cyclin-D): WBPaper00048714
- gpa-15 (Guanine nucleotide-binding protein alpha-15 subunit): WBPaper00003465
- wve-1 (WH2 domain-containing protein;Wiskott-Aldrich syndrome protein family member): WBPaper00055497
- lin-29 (C2H2-type domain-containing protein;Zinc finger transcription factor lin-29): WBPaper00002521; WBPaper00050208 | enriched, WBPaper00065258
- mir-84 (ncRNA): WBPaper00025025; WBPaper00026854; WBPaper00028747
- aff-1 (Cell fusion protein aff-1): WBPaper00029363; WBPaper00050879
- let-7 (ncRNA): WBPaper00026854
- rbr-2 (Lysine-specific demethylase rbr-2): WBPaper00050080
- tat-3 (Phospholipid-transporting ATPase): WBPaper00031317; WBPaper00032240
- ina-1 (Integrin alpha ina-1): WBPaper00035117
- smo-1 (Small ubiquitin-related modifier): WBPaper00024467 | enriched, WBPaper00065258
- wsp-1 (CRIB domain-containing protein): WBPaper00049110; WBPaper00055497
- fos-1 (Transcription factor fos-1): WBPaper00026611 | enriched, WBPaper00065258
- phaf-1 (PHAF1 protein T01G9.2): WBPaper00066888
- aap-1 (SH2 domain-containing protein): WBPaper00062527
- smf-1 (NRAMP-like transporter smf-1): WBPaper00035485
- mab-5 (Homeobox protein mab-5): WBPaper00037946
- cdc-42 (Cell division control protein 42 homolog): WBPaper00049110
- madd-2 (E3 ubiquitin-protein ligase TRIM9): WBPaper00036485; WBPaper00041779; WBPaper00045646 | enriched, WBPaper00065258
- toca-1 (Transducer of Cdc42-dependent actin assembly protein 1 homolog): WBPaper00052883
- trd-1 (Tetratricopeptide repeat-containing protein trd-1): WBPaper00036215; WBPaper00046112
- unc-44 (AO66 ankyrin;Ankyrin-2;Trans-sialidase;UNC-44;ZU5 domain-containing protein): WBPaper00050654 | enriched, WBPaper00065258
- pat-3 (Integrin beta pat-3): WBPaper00035117
- arx-2 (Actin-related protein 2): WBPaper00056095
- guk-1 (guanylate kinase): WBPaper00036215 | enriched, WBPaper00065258
- vab-23 (C4H2-type domain-containing protein): WBPaper00040292 | enriched, WBPaper00065258
- egl-43 (Zinc finger protein egl-43): WBPaper00030769; WBPaper00059471 | enriched, WBPaper00065258
- lnkn-1 (Protein linkin): WBPaper00046064
- unc-60 (Actin-depolymerizing factor 2): WBPaper00045029
- vrk-1 (Serine/threonine-protein kinase VRK1): WBPaper00049173
- lin-44 (Abnormal cell lineage protein 44): WBPaper00024383
- gdi-1 (Rab GDP dissociation inhibitor): WBPaper00049110 | enriched, WBPaper00065258
- arx-7 (Actin-related protein 2/3 complex subunit 5): WBPaper00056095
- zmp-6 (Peptidase metallopeptidase domain-containing protein): WBPaper00056095 | enriched, WBPaper00065258
- csk-1 (Serine-threonine/tyrosine-protein kinase catalytic domain-containing protein;Tyrosine-protein kinase csk-1): WBPaper00005681; WBPaper00032904
- dpy-22 (Mediator of RNA polymerase II transcription subunit 12): WBPaper00005632
- hda-1 (Histone deacetylase 1): WBPaper00036215; WBPaper00043890
- nhr-67 (Nuclear hormone receptor family member nhr-67): WBPaper00029327; WBPaper00035106; WBPaper00039839 | enriched, WBPaper00065258
- zmp-1 (Matrix metalloproteinase-A): WBPaper00004481; WBPaper00005842; WBPaper00056095
- snap-29 (Soluble NSF attachment protein 29): WBPaper00053373 | enriched, WBPaper00065258
- nhr-25 (Nuclear hormone receptor family member nhr-25): WBPaper00044612
- cdk-8 (Cyclin-dependent kinase 8): WBPaper00048990
- sra-9 (Serpentine receptor class alpha-9): WBPaper00059670
- dre-1 (F-box domain-containing protein;F-box protein dre-1): WBPaper00029151
- him-4 (EGF-like domain-containing protein;Ig-like domain-containing protein): WBPaper00004627
- cdh-3 (Cadherin-3): WBPaper00002636; WBPaper00005842; WBPaper00026839 | enriched, WBPaper00065258
- src-1 (Tyrosine protein-kinase src-1): WBPaper00005681
- dab-1 (PID domain-containing protein): WBPaper00006219 | enriched, WBPaper00065258
- vab-10 (Calponin-homology (CH) domain-containing protein;GAR domain-containing protein;Microtubule-actin cross-linking factor 1;Nesprin-1;Spectrin beta chain): WBPaper00046146
- sec-5 (Exocyst complex component 2): WBPaper00053373
- unc-9 (Innexin;Innexin unc-9): WBPaper00034741
- mcm-7 (DNA replication licensing factor MCM7): WBPaper00062527
- age-1 (Phosphatidylinositol 3-kinase age-1): WBPaper00062527
- cki-1 (Cyclin-dependent kinase inhibitor 1): WBPaper00048714 | enriched, WBPaper00065258
- mom-2 (Protein mom-2): WBPaper00024383; WBPaper00053617 | enriched, WBPaper00065258
- let-60 (Ras protein let-60): WBPaper00003049; WBPaper00065908
- cdt-1 (CDT1 Geminin-binding domain-containing protein): WBPaper00048714; WBPaper00062527
- hlh-2 (Helix-loop-helix protein hlh-2): WBPaper00039950 | enriched, WBPaper00065258
- lin-4 (ncRNA): WBPaper00026854
- memo-1 (Protein MEMO1;Protein memo-1 homolog): WBPaper00050656
- puf-9 (PUM-HD domain-containing protein): WBPaper00029255

Genes expressed here: WBPaper00034665 (7):
cgef-1, ect-2, ephx-1, tag-52, pix-1, unc-73, tag-77

Genes expressed here: WBPaper00036215 (7):
cdc-37 pitr-1 lit-1 cacn-1 cct-7 mep-1 mdt-28

Genes expressed here: enriched, WBPaper00065258 (1037):
aaim-1 abu-1 acbp-3 acdh-6 act-2 aex-6 aexr-3 afd-1 alh-10 aly-1 amdh-1 anr-14 apa-2 aps-2 arf-5 arf-6 arrd-18 arrd-22 arx-3 arx-5 asna-2 atp-5 atp-6 ave-1 B0222.1
B0261.8 B0294.1 B0302.5 B0303.14 B0310.6 B0334.13 B0353.1 B0457.6 B0507.1 B0507.2 B0546.4 B0554.2 bath-9 bcl-11 ben-1 bir-1 bli-1 bli-5 bli-6 bra-1 bra-2 bus-5 C01B10.11 C01B10.3 C01G5.25
C01G6.13 C01G6.4 C02E7.6 C02E7.7 C02F5.14 C03B1.3 C04B4.1 C04G6.2 C05B5.17 C06E7.88 C06G1.1 C06G4.6 C10A4.3 C10B5.3 C11D2.7 C13A2.12 C15C7.4 C16H3.3 C17B7.9 C18B2.4 C23F12.4 C24A3.2 C24H10.3 C26B9.2 C29F4.3
C29F9.6 C29H12.6 C30H6.12 C31B8.1 C31E10.6 C31H2.3 C32D5.8 C33G3.6 C34B2.9 C34F6.5 C35D10.12 C35E7.2 C36A4.14 C36B7.4 C36E6.2 C37C3.2 C37H5.13 C38D9.13 C38D9.2 C39E9.8 C40A11.3 C45G7.4 C45G9.12 C46F11.6 C49H3.16
C50F4.8 C53C11.5 C53C7.5 C53D6.7 C54D10.3 C54E10.6 C54F6.3 C54G4.5 C55A6.11 C55C3.1 cap-1 cap-2 casy-1 cat-6 ccch-5 cccp-1 ccep-290 ccr-4 cdd-2 cec-8 ceh-1 ceh-13 ceh-38 ceh-58 ceh-81
ceh-89 cepr-104.1 cex-1 cfh-1 cfim-1 chc-1 che-10 che-3 cla-1 clec-1 clec-127 clec-185 clec-230 clec-259 clic-1 clk-1 clp-8 cmd-1 cnb-1 cng-1 coel-1 cog-1 col-102 col-104 col-106
col-109 col-113 col-120 col-122 col-124 col-125 col-129 col-130 col-138 col-14 col-153 col-154 col-155 col-157 col-158 col-161 col-162 col-164 col-175 col-178 col-180 col-181 col-184 col-2 col-20
col-36 col-37 col-38 col-40 col-43 col-49 col-58 col-60 col-63 col-64 col-65 col-71 col-81 col-88 col-97 copz-1 coq-4 cox-6B cpg-8 cpi-2 cpn-2 ctc-1 ctc-2 ctc-3 cut-1
cut-2 cwp-5 cyc-2.1 cyp-31A1 CYTB cytb-5.1 D1007.3 D1007.8 D1054.3 daf-25 daf-38 daf-42 dao-4 dbd-13 dbd-4 dcp-66 del-2 dgk-1 dgn-1 dhs-22 dib-1 dmd-6 dnc-2 dnc-5 dnj-25
dpsm-1 dpy-30 dpy-4 dpy-5 droe-4 dsl-3 duxl-1 dyf-11 dyf-19 E01G4.6 E01G6.2 eaf-1 efn-2 efr-3 EGAP5.1 egl-18 egl-26 egl-36 egl-46 egrh-3 eif-1 ekl-6 elb-1 elof-1 elt-6
ensa-1 ensh-1 eri-12 exc-6 exc-7 exc-9 F01G10.9 F07H5.3 F07H5.4 F07H5.5 F08D12.2 F08D12.3 F08G12.3 F09B9.5 F09E5.12 F09G8.7 F10D11.6 F11C1.7 F11D5.18 F11G11.5 F13B6.1 F13C5.2 F13E6.1 F13H10.6 F15B9.8
F15E6.4 F16B3.3 F16F9.1 F16F9.18 F17C11.15 F18E3.11 F18E3.13 F19B10.10 F19B10.4 F19B2.10 F19C7.8 F19G12.9 F20G2.2 F20G2.6 F21C10.13 F22H10.6 F23F1.2 F23F1.5 F25B4.11 F25G6.8 F26C11.3 F27C1.13 F27D4.4 F28E10.1 F29B9.11
F31B9.3 F32A5.4 F32H2.12 F33A8.7 F33D11.10 F33G12.6 F34H10.4 F35A5.8 F35E2.8 F36H5.8 F36H9.1 F37A8.5 F41C3.1 F41F3.3 F43C9.2 F43G6.4 F43G6.8 F44E5.1 F44G4.7 F45D3.3 F45E1.5 F46C8.8 F46G11.4 F47B10.3 F47B10.4
F47B10.9 F47B8.2 F47B8.8 F47G3.3 F48C5.2 F48F7.6 F49C12.9 F49C5.5 F49E8.6 F52E4.5 F52G3.1 F53B1.2 F53E10.5 F53H2.3 F53H2.4 F54A3.5 F54C8.7 F55A11.1 F55A4.4 F55B12.10 F56C3.9 F56C9.8 F56H9.2 F56H9.6 F57B7.2
F57G12.1 F58B4.6 F59A2.5 F59E11.2 fax-1 fbxa-154 fbxa-64 fbxc-24 fbxc-6 fip-2 fkb-3 fkb-8 fkh-8 fkh-9 flp-1 flp-10 flp-11 flp-16 flp-22 flp-24 flp-25 flp-27 flp-4 flp-5 flp-9
fmo-4 frm-2 frm-3 frm-5.1 fubl-2 gadr-6 gid-2 glb-12 glb-29 gldi-4 glna-2 glrx-22 glrx-5 gmeb-1 gmpr-1 gpa-10 gpa-11 gpa-6 gpc-1 gpc-2 grd-14 grd-5 grk-2 grl-16 grl-20
grl-23 grl-25 grl-9 gst-35 gst-42 gtf-2H5 H10E21.4 H13N06.2 H16D19.6 haly-1 ham-2 hda-11 hen-1 hgrs-1 hhat-2 hif-1 hil-1 hinf-1 hint-1 his-18 his-2 his-37 his-41 his-60 his-69
his-71 his-72 hlh-12 hlh-3 hlh-33 hmg-11 hmp-1 hpk-1 hpl-1 hpl-2 hrpc-1 hrpf-1 hsp-25 hst-3.2 icd-2 idpb-4 idpc-6 idpc-7 ife-2 ift-81 inpp-1 ins-22 ins-33 inso-1 irld-15
istr-1 jmjd-3.1 K01A2.10 K01F9.2 K02B7.3 K02C4.5 K02E10.6 K02E10.7 K02E2.1 K02E2.6 K02G10.15 K02H11.9 K03H9.3 K04D7.6 K04F10.1 K05B2.2 K05F1.1 K05F1.10 K07C11.7 K07D4.4 K08C7.4 K08E7.6 K09C4.7 K09F5.6 K09H11.4
K10B3.1 K10B4.3 kbp-5 kcnl-3 kdp-1 kin-21 klu-1 ksr-1 lag-2 lbp-9 lep-5 let-70 lfi-1 lgc-21 lgg-1 lgg-3 lido-11 lido-12 lin-7 linc-10 linc-11 linc-168 lips-9 lir-2 lmd-2
lmtr-2 lntl-1 lon-1 lpd-9 lrch-1 lron-10 lsm-1 ltd-1 lys-9 M01B12.4 M01F1.4 M01G12.6 M02D8.2 M03A1.3 M176.4 M6.4 mab-7 madf-1 madf-2 madf-4 magi-1 maph-9 math-38 mau-8 max-1
mbl-1 mec-8 meic-1 melo-1 mics-1 mig-13 mig-2 mks-5 mlc-4 mlc-5 mlp-1 mlt-3 mlt-7 mltn-11 mltn-4 mltn-5 mnr-1 mob-1 moc-5 moe-3 msa-1 MTCE.10 MTCE.13 MTCE.22 MTCE.24
MTCE.29 MTCE.30 MTCE.32 MTCE.33 MTCE.5 MTCE.6 MTCE.7 mua-6 mup-4 mxl-2 nas-27 nas-30 nas-38 nas-7 nbet-1 ncap-1 ND1 ND2 ND3 ND4 ND5 ND6 ndfl-4 ndk-1 ndub-2
nduc-2 nduf-6 ndx-4 ned-8 nekl-2 nekl-3 nex-1 nfki-1 nfu-1 nhj-1 nhl-3 nhr-128 nhr-140 nhr-151 nhr-188 nhr-209 nhr-213 nhr-225 nhr-228 nhr-258 nhr-277 nhr-51 nhr-82 nhx-9 nid-1
nlp-13 nlp-3 nlp-53 nlp-55 nlp-59 nlp-6 nlp-61 nlp-67 nlp-7 nlp-8 nlt-1 nmtn-1 nmy-1 noca-1 noca-2 nphp-4 npp-20 npr-21 npr-26 npr-38 npr-40 nssp-16 nssp-30 nssp-49 nssp-53
nssp-66 nssp-77 nssp-81 nssp-86 nsy-1 nsy-7 oaz-1 obr-2 odd-2 odr-8 ogt-1 osm-9 osta-2 pak-2 pals-22 paml-1 paqr-3 par-5 pas-1 pas-2 pas-3 pas-4 pbs-3 pbs-5 pbs-7
pcm-1 peli-1 penr-1 pept-2 pept-3 pes-5 pfd-2 pfd-4 pfn-2 phf-30 pinn-4 plp-1 pmpl-1 pole-3 popl-7 pps-1 pqn-18 pqn-25 pqn-37 pqn-53 pqn-65 pqn-8 prk-2 prkl-1 prp-38
ptb-1 ptc-3 ptr-1 ptr-20 ptr-23 ptrn-1 pup-2 pycr-1 R01E6.7 R02D5.1 R02E4.3 R02F11.2 R02F2.1 R03A10.5 R04A9.3 R06C1.6 R07B1.13 R07B1.5 R07B1.6 R07E3.7 R102.2 R10E11.9 R10F2.4 R10H1.1 R119.3
R11D1.7 R11G1.2 R12E2.14 R12E2.15 R12E2.7 R13H4.5 R160.3 R74.2 rab-11.1 rab-19 rab-21 rab-28 rab-35 rab-6.2 rabi-1 rabr-1 ram-2 rbf-1 rbm-39 rbx-1 rbx-2 rcan-1 rei-2 rfgp-2 rfip-1
rga-6 rgs-3 rhgf-3 ric-8 rme-1 rnf-5 rol-1 rol-6 rol-8 rpb-6 rpl-19 rpl-21 rpl-35A rpl-37.1 rpl-37.2 rpl-38 rpl-41.2 rpn-12 rpn-6.1 rps-10 rps-15A rpt-6 rsp-2 sax-1 sbsp-1
sbt-1 scrm-1 sdz-35 sec-22 sec-61.G sel-13 sel-8 sem-4 serp-1.1 serp-1.2 set-15 shc-2 siah-1 sid-5 skr-12 skr-16 sli-1 snap-1 snb-1 snet-1 snr-1 snr-5 snr-6 snrp-27 snu-23
snx-3 sorf-1 spig-12 sptf-1 sqt-1 sqt-2 sqt-3 sqv-8 sra-3 srb-18 sre-53 srh-120 srh-123 srh-147 srh-150 srh-153 srh-154 srh-158 srh-161 srh-170 srh-173 srh-175 srh-255 srh-256 srh-271
srh-303 srh-41 srh-53 sri-28 sri-62 srlf-1 srlf-31 srlf-4 srp-6 srpr-1.2 srpr-2.1 srpr-2.2 srx-5 srxa-15 srz-17 srz-18 srz-24 srz-70 srz-81 stam-1 stau-1 str-131 str-58 svh-11 swip-10
syd-2 szy-2 T01B10.5 T01B6.1 T02E1.8 T02H6.11 T03F6.7 T04A8.18 T04C12.11 T04F8.9 T05A6.15 T05A8.7 T05C1.3 T05C12.8 T06D8.10 T06G6.3 T06G6.4 T07D10.1 T09B9.3 T10C6.10 T14A8.2 T14B4.8 T17H7.7 T19A5.3 T19B10.2
T19D12.6 T19D7.6 T20G5.15 T21B4.15 T21C9.9 T21E8.6 T23B3.2 T23C6.4 T23F2.3 T23F2.5 T23G11.4 T24A6.20 T24E12.11 T25D10.4 T25F10.3 T27E4.7 T27E9.2 T28B4.2 T28F2.2 taf-11.1 taf-13 tag-297 tass-1 tatn-1 tba-1
tba-4 tbb-1 tbb-2 tbb-6 tbc-13 tbc-16 tbcb-1 tbcc-1 tct-1 tmem-184 tmem-231 tmem-258 tmyb-1 toe-4 tpan-1 tppp-1 trcs-2 trpp-1 trx-4 tsct-1 tsg-101 tsp-15 tth-1 ttr-21 tts-2
tub-1 twf-2 twk-1 txbp-3 txdc-12.1 txdc-9 uba-2 ubc-1 ubc-13 ubc-18 ubc-22 ubc-9 ubh-1 ubq-1 ubxn-2 ucr-11 ufm-1 unc-101 unc-104 unc-116 unc-119 unc-33 unc-34 unc-57 unc-64
unc-69 unc-76 unc-86 uroc-1 vab-3 vab-8 vmo-1 vps-29 vps-32.1 vps-60 W03G11.4 W04A4.6 W04A8.4 W04B5.1 W05F2.7 W05H7.1 W05H9.3 W06B4.2 W08E3.4 W09C3.3 W09G12.10 W09G12.8 wbp-2 wrt-4 wrt-6
wrt-8 xbx-9 Y105E8A.13 Y106G6G.2 Y110A2AL.3 Y11D7A.10 Y11D7A.5 Y22D7AL.16 Y24F12A.3 Y24F12A.4 Y32G9B.1 Y34B4A.4 Y37D8A.6 Y39C12A.9 Y39G10AR.11 Y39G10AR.15 Y41D4B.14 Y41E3.22 Y43F4B.10 Y43F8C.3 Y46G5A.36 Y46G5A.7 Y47D7A.13 Y48G8AL.12 Y48G8AL.16
Y49E10.27 Y49F6C.8 Y51F10.3 Y51H7C.12 Y52B11A.4 Y53F4B.17 Y53F4B.38 Y53G8AM.8 Y53G8B.1 Y55F3AR.2 Y55H10A.2 Y56A3A.30 Y57A10A.29 Y57E12AL.6 Y57E12B.4 Y57G11B.6 Y59H11AR.4 Y60A3A.19 Y62E10A.19 Y71G12B.31 Y71G12B.5 Y73B6A.6 Y73B6BL.27 Y75D11A.3 Y87G2A.18
Y97E10C.1 Y9C2UA.1 yju-2 ykt-6 ZC190.10 ZC239.5 ZC239.6 ZC247.1 ZC404.15 ZC443.3 ZC487.1 ZC581.9 zchc-1A zfp-3 zfyv-19 zgpa-1 zig-13 zip-9 ZK1086.2 ZK1128.7 ZK180.5 ZK380.3 ZK418.10 ZK512.1 ZK512.12
ZK512.7 ZK632.9 ZK637.14 ZK662.6 ZK682.7 ZK742.4 ZK84.1 ZK856.16 ZK909.6 ztf-11 ztf-16 ztf-26

Identifier: WBbt:0004522
Parent terms: is a hermaphrodite somatic gonadal cell
